Transcription factor: HMGA1 (high mobility group AT-hook 1)
Species: Homo sapiens
Database: ChEA3, Enrichr query co-occurrence library
Content: the 300 genes that most often appear with the factor in gene lists submitted for enrichment analysis

Co-occurring genes (298):
AURKB, MYC, RRM2, BHLHE40, PKM, ENO1, GAPDH, NCOA3, TUBB2A, TOP2A, DDR2, MRPS12, NPM1, MRPS7, LMNA, CCND1, VIM, ACTB, MCM7, STMN1, LDHA, HOOK2, NUCLEOLIN, HSP90AA1, PXDN,
LMNB1, HSPA8, HSP90AB1, MCM3, HSPD1, KPNA2, LRIG1, CDC20, HMGB2, PFN1, ALDOA, LGALS1, RAN, CDKN1A, MKI67, TAGLN2, BIRC5, CDK1, TUBA1B, HSPB1, YBX1, ANXA2, EGR1, TUBA1C, MCM6,
CD44, EIF5A, PCNA, TFRC, JUN, SLC7A5, TPI1, PTMA, ACTG1, MYH9, HMGA2, EEF2, RPS2, EPRS1, MT2A, PA2G4, DDX21, SLC25A21, FASN, UHRF1, TRAF3, RPLP0, TPX2, UBE2C, CSTB,
TUBB4B, SET, TK1, H2AZ1, PKN1, MCM5, MYBL2, CFL1, PRNP, ANXA1, FSCN1, HNRNPAB, SRMS, POLR1G, H2AX, RANBP1, EIF4EBP1, SLC2A1, FLNA, MCM4, HNRNPA1, POLR1B, CCNA2, ACTN1, FOSL1,
HDGF, S100A9, EEF1A1, JUNB, PSAT1, PLK1, MTHFD2, GNPDA1, MARCKSL1, PABPC1, SERBP1, TRIM28, PHGDH, DDIT4, HMGB1, CKS2, ITM2C, RPL12, CCNB1, DUSP6, ZYX, TMPO, FBL, AHNAK, CALR,
C1QBP, NOP56, HNRNPA2B1, YWHAZ, EZR, FEN1, TPM1, RPL3, DUSP5, CEBPB, RPS6, IER3, HSPA9, SNRPB, DNMT1, RPL10A, CDT1, RPS3, S100A6, FOXM1, RMRP, FN1, FANCA, SLC25A5, SRSF2,
FOS, CENPF, PTBP1, PLAUR, PRC1, HOOK1, TNFRSF12A, FLNB, PGK1, PLEC, NOLC1, ANLN, VEGFA, AURKA, FABP5P1, HNRNPU, FTH1, EIF4A1, NAP1L1, ID1, PARP1, GSTP1, NASP, COTL1, HSPA5,
TUBA4A, PPIA, RPS24, PRDX1, RPLP2, KIF2C, TIMP1, TUBB6, KPNB1, NUSAP1, PTTG1, PGAM4, S100A10, THBS1, MAD2L1, PRMT1, SERPINE1, TYMS, DDX39A, TUBA1A, RPSA, LGALS3, SQSTM1, RPL35, CLIC1,
TPM4, P4HB, KRT18, TXNIP, RPS5, RCC2, LDHB, RPS19, ACTN4, IMPDH2, RACK1, SLC3A2, CCT3, TMSB10, EPHA2, ZFP36L1, PHLDA1, RPL18, RPL28, HSPE1, RPL14, CAPG, SH3BGRL3, RCC1, ASNS,
ARHGDIA, RACGAP1, EZH2, SLC20A1, RPS8, CDCA8, ANP32B, KIF23, RPS15, MLF2, H1-2, RPL8, AKAP12, TGM2, PAICS, B2M, HNRNPD, NDRG1, SMIM29, HMGN2, JPT1, AHCY, RPS16, RPS14, GDF15,
RPL27, UBC, EMP1, DPYSL2, DEK, MRPL13, LASP1, HNRNPC, KIF11, DNPEP, TGFBI, HSPH1, DUSP12, EFHD2, ID3, SLC1A5, RPL4, PPA1, SHMT2, EIF1, EEF1D, HSP90B1, CDC6, PHB2, HMOX1,
CKS1B, RPL5, KRT8, RPS9, PRKCSH, S100A11, NCAPG, RPL36, CKB, RPL13A, NOP58, ATF3, PSMA7, TINAGL1, RPS11, HNRNPK, HNRNPF, RTN4, CDCA7, CCN2, RPL18A, RPS10, RPS18
